Phenotype: Pulmonary tuberculosis
Species: Homo sapiens
Database: Human Phenotype Ontology gene annotations
Description: A lung infection by Mycobacterium tuberculosis a slightly curved non-motile, aerobic, non-capsulated and non-spore forming strains of mycobacteria.
Identifier: HP:0032262
Synonyms: Pulmonary TB
Parent terms: is a Opportunistic bacterial infection

Genes with this phenotype in their diseases (4):
- IGHG2 (immunoglobulin heavy constant gamma 2 (G2m marker)): Recurrent infections associated with rare immunoglobulin isotypes deficiency (ORPHA:183675, very rare)
- IGKC (immunoglobulin kappa constant): Recurrent infections associated with rare immunoglobulin isotypes deficiency (ORPHA:183675, very rare)
- TNF (tumor necrosis factor): immunodeficiency 127 (OMIM:620977, 2/2)
- CYBB (cytochrome b-245 beta chain): X-linked Mendelian susceptibility to mycobacterial diseases due to CYBB deficiency (OMIM:300645, 1/7)
